Set: 3'-5' RNA helicase activity (GO:0034458)
Species: Saccharomyces cerevisiae
Database: YeastEnrichr library GO Molecular Function 2018
Set type: genes annotated to a Gene Ontology molecular function

Genes (10):
- AIR2 (TRAMP complex RNA-binding subunit)
- DHR2 (RNA helicase)
- ECM16 (ATP-dependent RNA helicase ECM16)
- MTR4 (ATP-dependent RNA helicase MTR4)
- PAP2 (non-canonical poly(A) polymerase PAP2)
- PRP16 (DEAH-box RNA helicase PRP16)
- PRP2 (DEAH-box RNA-dependent ATPase PRP2)
- PRP22 (DEAH-box ATP-dependent RNA helicase PRP22)
- PRP43 (DEAH-box ATP-dependent RNA helicase PRP43)
- YLR419W (RNA helicase)
